oligodendrocyte apoptotic process
Canis lupus familiaris, Gene Ontology annotations

Any apoptotic process in an oligodendrocyte. Oligodendrocytes belong to a class of large neuroglial (macroglial) cells in the central nervous system, where they form the insulating myelin sheath of axons.

Identifier: GO:0097252
Parent terms: is a glial cell apoptotic process
Aspect: biological process
Evidence codes: IBA biological aspect of ancestor; IEA electronic annotation; ISS sequence or structural similarity

Genes annotated directly (3):
- TNFRSF21 (TNF receptor superfamily member 21): involved in, IBA; IEA
- A0A8I3RXZ7: involved in, IBA; IEA
- TP53 (tumor protein p53): involved in, ISS
